Organism: Homo sapiens
Source: Enrichr library GO Biological Process 2026
Set type: genes annotated to a Gene Ontology biological process
Resource: http://www.geneontology.org/

Genes (15):
- METTL22 (methyltransferase 22, Kin17 lysine)
- SNRPB (small nuclear ribonucleoprotein polypeptides B and B1)
- PRDM12 (PR/SET domain 12)
- GSPT1 (G1 to S phase transition 1)
- ETFBKMT (electron transfer flavoprotein subunit beta lysine methyltransferase)
- CAMKMT (calmodulin-lysine N-methyltransferase)
- VCPKMT (valosin containing protein lysine methyltransferase)
- METTL21A (methyltransferase 21A, HSPA lysine)
- ETF1 (eukaryotic translation termination factor 1)
- EEF1AKMT2 (EEF1A lysine methyltransferase 2)
- LCMT1 (leucine carboxyl methyltransferase 1)
- PRMT3 (protein arginine methyltransferase 3)
- EEF1AKMT1 (EEF1A lysine methyltransferase 1)
- SNRPD3 (small nuclear ribonucleoprotein D3 polypeptide)
- EEF2KMT (eukaryotic elongation factor 2 lysine methyltransferase)

Set: Protein Alkylation (GO:0008213)
